ectodermal dysplasia 14
Drosophila melanogaster, Alliance of Genome Resources disease annotations

An ectodermal dysplasia characterized by scalp hypotrichosis and hypodontia that has material basis in homozygous or compound heterozygous mutation in the TSPEAR gene on chromosome 21q22.3.

Identifier: DOID:0111662
Synonyms: ECTD14; ECTN14; ECTODERMAL DYSPLASIA 14, HAIR/TOOTH TYPE WITH OR WITHOUT HYPOHIDROSIS; Ectodermal dysplasia-14 of the hair/tooth type; hypohidrotic/hair/tooth/nail type; TSPEAR-related disorder of tooth and hair follicle morphogenesis
Parent terms: is a autosomal recessive disease; is a ectodermal dysplasia
Evidence codes: IEA electronic annotation

Associated genes (1):
- clos (closca): implicated via orthology, IEA based on TSPEAR (Hsa)
